Organism: Homo sapiens
Source: Alliance of Genome Resources disease annotations
Evidence codes: IEA electronic annotation

Associated genes (6):
- FMO5 (flavin containing dimethylaniline monoxygenase 5): implicated via orthology, IEA based on Fmo2 (Dme)
- FMO3 (flavin containing dimethylaniline monoxygenase 3): implicated via orthology, IEA based on Fmo2 (Dme)
- FMO4 (flavin containing dimethylaniline monoxygenase 4): implicated via orthology, IEA based on Fmo2 (Dme)
- FMO6P (flavin containing dimethylaniline monoxygenase 6, pseudogene): implicated via orthology, IEA based on Fmo2 (Dme)
- FMO1 (flavin containing dimethylaniline monoxygenase 1): implicated via orthology, IEA based on Fmo2 (Dme)
- FMO2 (flavin containing dimethylaniline monoxygenase 2): implicated via orthology, IEA based on Fmo2 (Dme)

Disease: chromosome 1q21.1 deletion syndrome
A chromosomal deletion syndrome that has material basis in a contiguous deletion of the 1q21.1 region on chromosome 1 and is characterized by an increases the risk of delayed development, intellectual disability, physical abnormalities, and neurological and psychiatric problems.
Identifier: DOID:0060411
Synonyms: 1q21.1 contiguous gene deletion; 1q21.1 Deletion; 1q21.1 Microdeletion; 1q21.1 microdeletion syndrome; chromosome 1q21.1 deletion syndrome, 1.35-Mb
Parent terms: is a chromosomal deletion syndrome; is a Macrocephaly; is a Multiple Abnormalities
